microRNA set: PEX10
Species: Homo sapiens
Database: miEAA, miRTarBase mature

microRNAs (15):
hsa-miR-3138, hsa-miR-3614-5p, hsa-miR-4318, hsa-miR-4320, hsa-miR-4330, hsa-miR-4494, hsa-miR-450b-3p, hsa-miR-4520-3p, hsa-miR-4800-5p, hsa-miR-499b-5p, hsa-miR-5089-5p, hsa-miR-6513-5p, hsa-miR-6728-5p, hsa-miR-7114-5p, hsa-miR-769-3p
